Organism: Homo sapiens
Source: Probes & Drugs

Targets (4):
- MAPT (microtubule associated protein tau): biochemical pActivity 4.8
- CYP3A4 (cytochrome P450 family 3 subfamily A member 4): biochemical pActivity 4.6
- RORC (RAR related orphan receptor C): biochemical pActivity 4.5
- HPGD (15-hydroxyprostaglandin dehydrogenase): biochemical pActivity 4.75

Compound: DEOXYSAPPANONE B 7,4'-DIMETHYL ETHER
